# GPR180

Organism: Homo sapiens
Source: miEAA, miRTarBase mature

microRNAs (37):
- hsa-miR-103a-2-5p
- hsa-miR-103a-3p
- hsa-miR-1185-5p
- hsa-miR-140-3p
- hsa-miR-15a-5p
- hsa-miR-15b-5p
- hsa-miR-16-5p
- hsa-miR-192-5p
- hsa-miR-195-5p
- hsa-miR-1972
- hsa-miR-215-5p
- hsa-miR-29a-5p
- hsa-miR-3157-5p
- hsa-miR-3605-5p
- hsa-miR-3614-3p
- hsa-miR-3679-5p
- hsa-miR-424-5p
- hsa-miR-4256
- hsa-miR-4297
- hsa-miR-4328
- hsa-miR-4422
- hsa-miR-4446-5p
- hsa-miR-4639-5p
- hsa-miR-4786-3p
- hsa-miR-496
- hsa-miR-497-5p
- hsa-miR-548c-3p
- hsa-miR-548e-5p
- hsa-miR-551b-5p
- hsa-miR-5581-5p
- hsa-miR-627-3p
- hsa-miR-6504-3p
- hsa-miR-6757-3p
- hsa-miR-6835-3p
- hsa-miR-6838-5p
- hsa-miR-7977
- hsa-miR-9-3p
